Organism: Rattus norvegicus
Source: Rat Genome Database disease ontology annotations
Evidence codes: ISO sequence orthology; ISS sequence or structural similarity

Genes annotated directly (1):
- Ttn (titin): ISO from OMIM; ISO from ClinVar PMID:10053013; ISO from ClinVar PMID:17576681; 6 more

Disease: tibial muscular dystrophy
A distal myopathy that is characterized by autosomal dominant inheritance of late-onset muscular dystrophy beginning in the anterior compartment of the legs that has material basis in heterozygous mutation in the gene encoding the giant skeletal muscle protein titin (TTN) on chromosome 2q31.
Identifier: DOID:0111078
Synonyms: distal titinopathy; Finnish Markesbery muscular dystrophy; Finnish tibial muscular dystrophy; tardive tibial muscular dystrophy; tibial muscular dystrophies; TMD
Parent terms: is a autosomal dominant disease; is a distal myopathy
